Disease: xanthinuria
Species: Homo sapiens
Database: Alliance of Genome Resources disease annotations
Description: A purine-pyrimidine metabolic disorder characterized by deficiency of xanthine oxidase, resulting in excretion of large amounts of xanthine in the urine and the formation of xanthine stones.
Identifier: DOID:0060236
Synonyms: classic xanthinuria; deficiency of xanthine oxidase; hereditary xanthinuria; xanthine dehydrogenase deficiency; xanthine oxidase deficiency; XDH deficiency
Parent terms: is a autosomal recessive disease; is a purine-pyrimidine metabolic disorder
Child terms with annotated genes: xanthinuria type I (1); xanthinuria type II (1)
Evidence codes: IEA electronic annotation

Associated genes (2):
- XDH (xanthine dehydrogenase): implicated via orthology, IEA based on ry (Dme)
- AOX1 (aldehyde oxidase 1): implicated via orthology, IEA based on ry (Dme)

Further genes annotated to more specific terms (1):
- MOCOS (molybdenum cofactor sulfurase)
